negative regulation of protein localization to mitochondrion
Gallus gallus, Gene Ontology annotations

Any process that stops, prevents or reduces the frequency, rate or extent of protein localization to mitochondrion.

Identifier: GO:1903748
Parent terms: is a regulation of protein localization to mitochondrion; is a negative regulation of protein localization
Regulates: negatively regulates protein localization to mitochondrion
Aspect: biological process
Evidence codes: IEA electronic annotation

Genes annotated directly: involved in, IEA (4):
BAG4, DNAJA1, LRRK2, SIAH3
